spindle assembly involved in female meiosis I
Danio rerio, Gene Ontology annotations

The aggregation, arrangement and bonding together of a set of components to form the spindle during meiosis I of a meiotic cell cycle in females. An example of this is found in Drosophila melanogaster.

Identifier: GO:0007057
Parent terms: is a spindle assembly involved in female meiosis; part of female meiosis I
Aspect: biological process
Evidence codes: IEA electronic annotation

Genes annotated directly (1):
- ndc80 (NDC80 kinetochore complex component): involved in, IEA
